# CDX2 (caudal type homeobox 2)

Organism: Homo sapiens
Source: ChEA3 tissue library, brain
Content: genes co-expressed with the factor in samples of this tissue

Co-expressed genes (300):
RHOXF1P3, RHOXF1P1, HAND1, WNT6, CLDN6, DSP, CDH1, GABRP, KRT18, KRT8, CDH3, ITGB6, SPINT1, LYPD6B, KANK4, CTB-60B18.23, RHOXF1P2, GDF6, FREM2, SLC2A3, ANO9, VGLL1, GATA3, ADAMTSL4, IGF2,
GRHL2, SP6, VTCN1, TINAGL1, PRR15, HSPG2, EDDM3A, HAPLN1, PRSS8, BNC1, MYL7, BCAM, RBBP8NL, TPM1, ANXA3, TBX3, PKP3, MFSD6L, CPZ, COL17A1, PKP2, CASR, ESRP1, AP1M2, CGB7,
KRT19, HPGD, AMOT, CTSV, EPCAM, TNFSF8, CLDN7, ITGA9, SLC27A6, ENPEP, KDF1, FBXL21P, SACK1B, EPS8L2, ADAMTS18, VIT, LAMA5, SEMA3D, EPAS1, LRATD2, DSG2, BAMBI, ISYNA1, ST14, NBEAL2,
CDC42BPG, SLC7A5, PTK7, F11R, CDC50B, CGN, CTB-60B18.22, DSC2, CRYBG2, KB-1269D1.8, AHNAK, PRSS22, SLCO2A1, WDR86, MYO1D, ZBED2, OR11H6, RAB25, NLRP7, PPL, CST6, RP11-363I22.3, PERP, CRIPTOP4, CTAGE8,
PTPRF, LAMB1, MXRA5, SPINT2, IL5, S100A11, JUP, SH2D4A, PRSS12, OVOL1, RP11-797J4.1, COL5A1, ARHGEF5, PRAG1, HAND2, ERVV-2, ARHGEF34P, FIGNL2, FBN3, DAG1, TP63, SMTNL2, RP11-368P15.2, COL18A1, ANKRD63,
RP11-439I14.1, PAPPA2, CARD11, STK26, ARSI, FBLN1, KRT18P28, TEAD3, GUSBP12, AFAP1L2, LGALS16, FERMT1, NTF4, ERRFI1, TNFSF15, MMP9, LRRN4, GLB1, CRISP3, AKAP4, YAP1, FOXE3, ACTC1, GALNT3, KRTAP19-1,
SACK1H, CT45A5, KRT8P35, COL3A1, CCN4, LCP1, COL12A1, IRF6, TRAV26-2, TJP3, KRT71, MDK, CXCL14, POGLUT3, MME, PODXL, RP11-459D22.1, RP11-40H19.1, OR2AG2, ARHGAP29, PRSS3P1, AC109638.1, RP1-300I2.2, DDX43P2, PRRT4,
TPSP2, BSNDP3, DUX4L33, MPZL1, PHLDB2, RGL3, WNT2, NHSL3, JPH2, CRYGN, PERM1, ERP27, LRP2, MAN1A1, EZR, ARHGAP28, RP11-263C24.3, KLRC4-KLRK1, FLNB, PEAR1, UTS2R, TMEM54, PLSCR5, PDLIM1, NDST1,
CTAGE4, CDH16, KRT7, PGLYRP4, CREB3L2, IGFBP3, STXBP2, CAPN1, NPBWR1, RBPMS, LSR, CAPN6, TJP2, ARID3A, DACT1, C1QTNF6, FRAS1, TBC1D1, NECTIN2, SLC7A2, SOWAHD, NPNT, ANKS1A, ARHGEF16, MMP23A,
MXRA8, DENND1C, OR5D18, OR14K1, IQGAP1, IQGAP2, ADGRG6, BMP4, BDKRB2, SLC5A6, ZNF703, RBM47, CNOT12, GATA6, AC138647.1, RPS12P27, MYL9, PIEZO1, SLC12A4, CLDN4, PLEKHN1, KCNK5, LMNTD2, MTND5P28, RP11-761N21.2,
DOK4, TNFRSF19, TMEM82, SLC38A1, AF238380.8, ALX3, LAPTM4A, HSD3B1, FN1, WDR72, CAPN2, TEX55, LAD1, AC069513.1, KRTAP10-7, MAB21L4, PPP1R13L, RP11-737G21.1, F7, BMF, CYP2S1, ENTPD4, PTCHD3, GPR87, GRB7,
RP11-719L21.1, P2RY2, BTRC, EFNA1, TCIM, GATA2, TGM2, RHOBTB3, SEMA3F, KREMEN2, EPPIN-WFDC6, CGB8, LAMC2, KRT8P45, RP11-355I22.8, CYBA, MTND2P15, TEAD1, GBGT1, MEGF6, ENTPD8, LAMC1, TNFRSF21, SUCO, ALDH3B2
